Relations of Homo sapiens ATP5MK in MSigDB transcription factor motif sets, through Pathway Commons

ATP5MK has its expression controlled by ESRRA; FOXO4; OR5I1; SP1.